Organism: Homo sapiens
Source: Harmonizome dataset GeneRIF Biological Term Annotations
Set type: biological term
Association: gene-biological term associations from literature-supported statements describing functions of genes
Measurement: association by literature curation

Genes (44):
- APOBEC3G (apolipoprotein B mRNA editing enzyme catalytic subunit 3G)
- BACH1 (BTB domain and CNC homolog 1)
- BMPR1B (bone morphogenetic protein receptor type 1B)
- BRMS1 (BRMS1 transcriptional repressor and anoikis regulator)
- CALCRL (calcitonin receptor like receptor)
- CASP3 (caspase 3)
- CAV1 (caveolin 1)
- CCNA2 (cyclin A2)
- CDK2 (cyclin dependent kinase 2)
- FGFR2 (fibroblast growth factor receptor 2)
- FOXP3 (forkhead box P3)
- GHRL (ghrelin and obestatin prepropeptide)
- HMOX1 (heme oxygenase 1)
- JAK2 (Janus kinase 2)
- KDR (kinase insert domain receptor)
- LOX (lysyl oxidase)
- MIR17HG (miR-17-92a-1 cluster host gene)
- MIR198 (microRNA 198)
- MUC16 (mucin 16, cell surface associated)
- MUSK (muscle associated receptor tyrosine kinase)
- NEDD8 (NEDD8 ubiquitin like modifier)
- NTRK1 (neurotrophic receptor tyrosine kinase 1)
- PHF20 (PHD finger protein 20)
- PIN1 (peptidylprolyl cis/trans isomerase, NIMA-interacting 1)
- PLG (plasminogen)
- RAMP1 (receptor activity modifying protein 1)
- RAMP2 (receptor activity modifying protein 2)
- ROBO4 (roundabout guidance receptor 4)
- SERPINF2 (serpin family F member 2)
- SHH (sonic hedgehog signaling molecule)
- SIRT1 (sirtuin 1)
- SIX1 (SIX homeobox 1)
- SLIT2 (slit guidance ligand 2)
- SNX6 (sorting nexin 6)
- SOD2 (superoxide dismutase 2)
- SPINK1 (serine peptidase inhibitor Kazal type 1)
- STAT3 (signal transducer and activator of transcription 3)
- TMPRSS2 (transmembrane serine protease 2)
- TNFRSF11B (TNF receptor superfamily member 11b)
- TP53 (tumor protein p53)
- TUBA4A (tubulin alpha 4a)
- UCP2 (uncoupling protein 2)
- VEGFA (vascular endothelial growth factor A)
- VHL (von Hippel-Lindau tumor suppressor)

Gene set: diminishing
